GO term: disordered domain specific binding
Species: Gallus gallus
Database: Gene Ontology annotations
Description: Binding to a disordered domain of a protein.
Identifier: GO:0097718
Parent terms: is a protein domain specific binding
Aspect: molecular function
Evidence codes: IEA electronic annotation; IPI physical interaction

Genes annotated directly (1):
- CALM2 (calmodulin 2): enables, IPI with CALD1 PMID:14635127; IPI with UniProtKB:P48539 PMID:19106096

Genes annotated directly: enables, IEA (14):
CLTC CTNNB1 FKBP8 FYN GAPDH HSP90AB1 HSPA2 KCNA1 MDM2 NCOA3 NUMA1 PPIL1 RB1 RRM1
